Organism: Homo sapiens
Source: Harmonizome dataset DisGeNET Gene-Disease Associations
Set type: disease
Association: gene-disease associations curated from genetic association studies
Measurement: genetic association by data aggregation from genome-wide association and other genetic association studies

Genes (11):
- ADIPOQ (adiponectin, C1Q and collagen domain containing)
- ADRB3 (adrenoceptor beta 3)
- AGPAT2 (1-acylglycerol-3-phosphate O-acyltransferase 2)
- AGPS (alkylglycerone phosphate synthase)
- BSCL2 (BSCL2 lipid droplet biogenesis associated, seipin)
- GHRL (ghrelin and obestatin prepropeptide)
- GZMB (granzyme B)
- LEP (leptin)
- NUCB2 (nucleobindin 2)
- PNPLA2 (patatin like domain 2, triacylglycerol lipase)
- PPARG (peroxisome proliferator activated receptor gamma)

Gene list: Congenital Generalized Lipodystrophy
OMIM mapping confirmed by DO. [SN]. (Human Disease Ontology, DOID_0050585)
Link: https://www.disgenet.org/browser/0/1/0/C1720862
